# psammomatous meningioma cell

Organism: Homo sapiens
Source: Harmonizome dataset TISSUES Text-mining Tissue Protein Expression Evidence Scores
Set type: tissue
Association: protein-tissue associations from automated text-mining of biomedical literature
Measurement: association by text-mining

A firm fibrous neoplasm of meninges of the brain and spinal cord characterized by psammona bodies. (BRENDA Tissue and Enzyme Source Ontology, BTO_0005007)

Genes (61):
- TFE3 (transcription factor binding to IGHM enhancer 3)
- KRT7 (keratin 7)
- TG (thyroglobulin)
- SST (somatostatin)
- ASMTL (acetylserotonin O-methyltransferase like)
- TSPO (translocator protein)
- ENO2 (enolase 2)
- KRT20 (keratin 20)
- WT1 (WT1 transcription factor)
- CALCA (calcitonin related polypeptide alpha)
- PTGER4 (prostaglandin E receptor 4)
- SPP1 (secreted phosphoprotein 1)
- PGR (progesterone receptor)
- AMACR (alpha-methylacyl-CoA racemase)
- GAST (gastrin)
- OPTC (opticin)
- FBXO5 (F-box protein 5)
- TP53 (tumor protein p53)
- CDH16 (cadherin 16)
- PAX8 (paired box 8)
- AURKAIP1 (aurora kinase A interacting protein 1)
- CD68 (CD68 molecule)
- SYP (synaptophysin)
- CALB2 (calbindin 2)
- PRKAR1A (protein kinase cAMP-dependent type I regulatory subunit alpha)
- B3GAT1 (beta-1,3-glucuronyltransferase 1)
- ASPSCR1 (ASPSCR1 tether for SLC2A4, UBX domain containing)
- PRCC (proline rich mitotic checkpoint control factor)
- CTSK (cathepsin K)
- PPY (pancreatic polypeptide)
- SPARC (secreted protein acidic and cysteine rich)
- NKX2-1 (NK2 homeobox 1)
- ALK (ALK receptor tyrosine kinase)
- CHGA (chromogranin A)
- KRT5 (keratin 5)
- ESR1 (estrogen receptor 1)
- ERBB2 (erb-b2 receptor tyrosine kinase 2)
- CD34 (CD34 molecule)
- OSCAR (osteoclast associated Ig-like receptor)
- CA9 (carbonic anhydrase 9)
- GCG (glucagon)
- SMARCB1 (SWI/SNF related BAF chromatin remodeling complex subunit B1)
- BCL3 (BCL3 transcription coactivator)
- CLDN1 (claudin 1)
- CLDN7 (claudin 7)
- MLANA (melan-A)
- BMP1 (bone morphogenetic protein 1)
- PDGFRA (platelet derived growth factor receptor alpha)
- NDUFS4 (NADH:ubiquinone oxidoreductase subunit S4)
- BGLAP (bone gamma-carboxyglutamate protein)
- TPO (thyroid peroxidase)
- CPN1 (carboxypeptidase N subunit 1)
- NF1 (neurofibromin 1)
- MN1 (MN1 proto-oncogene, transcriptional regulator)
- CD5 (CD5 molecule)
- ANO1 (anoctamin 1)
- CDH1 (cadherin 1)
- SH2D1A (SH2 domain containing 1A)
- PIP (prolactin induced protein)
- FUT4 (fucosyltransferase 4)
- SLC2A1 (solute carrier family 2 member 1)
